# phospholipid biosynthetic process

Organism: Homo sapiens
Source: miEAA, miRPathDB GO Biological process mature

microRNAs (9):
hsa-miR-101-3p hsa-miR-125b-5p hsa-miR-130b-3p hsa-miR-152-3p hsa-miR-203a-3p hsa-miR-21-5p hsa-miR-26a-5p hsa-miR-29b-3p hsa-miR-451a
